# growth factor binding

Organism: Homo sapiens
Source: Gene Ontology annotations
Aspect: molecular function
Evidence codes: IBA biological aspect of ancestor; IDA direct assay; IEA electronic annotation; IPI physical interaction; ISS sequence or structural similarity; NAS non-traceable author statement; TAS traceable author statement

Binding to a growth factor, proteins or polypeptides that stimulate a cell or organism to grow or proliferate.

Genes annotated directly (20):
- A2M (alpha-2-macroglobulin): enables, IDA PMID:9398211
- ACVR1B (activin A receptor type 1B): contributes to, IPI with MSTN PMID:14517293
- ACVR1C (activin A receptor type 1C): enables, IPI with GDF3 PMID:21805089
- ACVR2B (activin A receptor type 2B): enables, IPI with MSTN PMID:14517293; IEA
- EPHA2 (EPH receptor A2): enables, IPI with UniProtKB:P52793 (has input EFNA1) PMID:22568954; IPI with EFNA3 PMID:22568954; IPI with EFNA5 PMID:22568954
- ERBB2 (erb-b2 receptor tyrosine kinase 2): contributes to, IDA PMID:7514177
- ERBB3 (erb-b2 receptor tyrosine kinase 3): enables, IPI with NRG1 PMID:11389077; ISS PMID:7514177
- FLT1 (fms related receptor tyrosine kinase 1): enables, IPI with VEGFA PMID:10471394; IPI with VEGFA PMID:11513746; IPI with VEGFB PMID:12366396; IPI with VEGFA PMID:1312256; 3 more
- FLT4 (fms related receptor tyrosine kinase 4): enables, IPI with VEGFD PMID:9435229; IBA; IEA
- GHR (growth hormone receptor): enables, IPI with GH1 PMID:9360546
- GHRHR (growth hormone releasing hormone receptor): enables, IPI with GHRH PMID:7680413; IBA
- IL6ST (interleukin 6 cytokine family signal transducer): contributes to, IPI with LIF PMID:8999038 | enables, IPI with OSM PMID:8999038
- KDR (kinase insert domain receptor): enables, IPI with VEGFA PMID:10022831; IPI with VEGFA PMID:1417831; IEA; IBA
- LIFR (LIF receptor subunit alpha): enables, IPI with LIF PMID:8999038
- NKD2 (NKD inhibitor of Wnt signaling pathway 2): enables, IPI with TGFA PMID:15064403
- NOG (noggin): enables, IPI with BMP2 (part of negative regulation of BMP signaling pathway) PMID:8752214; IPI with BMP4 (part of negative regulation of BMP signaling pathway) PMID:8752214
- NRP1 (neuropilin 1): enables, TAS PMID:21245381; IPI with VEGFA PMID:9529250; IEA
- NRP2 (neuropilin 2): enables, TAS PMID:21245381
- OSMR (oncostatin M receptor): enables, IPI with OSM PMID:8999038
- TGFBR1 (transforming growth factor beta receptor 1): contributes to, IPI with MSTN PMID:14517293

Genes annotated directly: enables, IBA (6):
CSF1R, FGFBP1, FGFBP2, FGFBP3, FLT3, KIT

Genes annotated directly: enables, IEA (5):
- ACVR1 (activin A receptor type 1)
- EPHA7 (EPH receptor A7)
- ACVR2A (activin A receptor type 2A)
- DUSP1 (dual specificity phosphatase 1)
- EPHA8 (EPH receptor A8)

Complexes and other annotated entities (1):
- IL34-CSF1R complex: enables, NAS PMID:30066957

Further genes annotated to more specific terms (97):
- KL (klotho)
- PXDN (peroxidasin)
- IL36RN (interleukin 36 receptor antagonist)
- CNTFR (ciliary neurotrophic factor receptor)
- HAP1 (huntingtin associated protein 1)
- FGFR4 (fibroblast growth factor receptor 4)
- PDGFB (platelet derived growth factor subunit B)
- RPS19 (ribosomal protein S19)
- ITGA6 (integrin subunit alpha 6)
- PDGFRA (platelet derived growth factor receptor alpha)
- NLRP7 (NLR family pyrin domain containing 7)
- IGFBP1 (insulin like growth factor binding protein 1)
- TGFBR2 (transforming growth factor beta receptor 2)
- ENG (endoglin)
- IL10RA (interleukin 10 receptor subunit alpha)
- IGFBP4 (insulin like growth factor binding protein 4)
- CCN2 (cellular communication network factor 2)
- SHC1 (SHC adaptor protein 1)
- IGFBP3 (insulin like growth factor binding protein 3)
- IL2RA (interleukin 2 receptor subunit alpha)
- RPS2 (ribosomal protein S2)
- NTRK2 (neurotrophic receptor tyrosine kinase 2)
- FGFR3 (fibroblast growth factor receptor 3)
- CEP57 (centrosomal protein 57)
- KLB (klotho beta)
- NGFR (nerve growth factor receptor)
- IGFBP7 (insulin like growth factor binding protein 7)
- IGFBP2 (insulin like growth factor binding protein 2)
- COL5A1 (collagen type V alpha 1 chain)
- API5 (apoptosis inhibitor 5)
- NRDC (nardilysin convertase)
- COL2A1 (collagen type II alpha 1 chain)
- IGF2R (insulin like growth factor 2 receptor)
- CD36 (CD36 molecule (CD36 blood group))
- COL3A1 (collagen type III alpha 1 chain)
- HAX1 (HCLS1 associated protein X-1)
- TGFBR3 (transforming growth factor beta receptor 3)
- WFIKKN2 (WAP, follistatin/kazal, immunoglobulin, kunitz and netrin domain containing 2)
- IGFBP5 (insulin like growth factor binding protein 5)
- IL9R (interleukin 9 receptor)
- FIBP (FGF1 intracellular binding protein)
- HSPA9 (heat shock protein family A (Hsp70) member 9)
- FGFR2 (fibroblast growth factor receptor 2)
- TRIM16 (tripartite motif containing 16)
- COL6A1 (collagen type VI alpha 1 chain)
- LTBP1 (latent transforming growth factor beta binding protein 1)
- FBXW7-AS1 (FBXW7 antisense RNA 1)
- SEC61B (SEC61 translocon subunit beta)
- ITGAV (integrin subunit alpha V)
- PDGFRB (platelet derived growth factor receptor beta)
- COL1A2 (collagen type I alpha 2 chain)
- IL11RA (interleukin 11 receptor subunit alpha)
- THBS1 (thrombospondin 1)
- GPC1 (glypican 1)
- CXCL13 (C-X-C motif chemokine ligand 13)
- VASN (vasorin)
- SORT1 (sortilin 1)
- WFIKKN1 (WAP, follistatin/kazal, immunoglobulin, kunitz and netrin domain containing 1)
- TGFBR3L (transforming growth factor beta receptor 3 like)
- IL1R2 (interleukin 1 receptor type 2)
- ITGB3 (integrin subunit beta 3)
- IL1RN (interleukin 1 receptor antagonist)
- LTBP3 (latent transforming growth factor beta binding protein 3)
- TGFB3 (transforming growth factor beta 3)
- IL2RG (interleukin 2 receptor subunit gamma)
- COL4A1 (collagen type IV alpha 1 chain)
- IGF1R (insulin like growth factor 1 receptor)
- SCN5A (sodium voltage-gated channel alpha subunit 5)
- IL2RB (interleukin 2 receptor subunit beta)
- TWSG1 (twisted gastrulation BMP signaling modulator 1)
- IGFBPL1 (insulin like growth factor binding protein like 1)
- COL1A1 (collagen type I alpha 1 chain)
- S100A13 (S100 calcium binding protein A13)
- LTBP4 (latent transforming growth factor beta binding protein 4)
- EGFR (epidermal growth factor receptor)
- NTRK1 (neurotrophic receptor tyrosine kinase 1)
- IL6R (interleukin 6 receptor)
- GLG1 (golgi glycoprotein 1)
- TSKU (tsukushi, small leucine rich proteoglycan)
- PDGFA (platelet derived growth factor subunit A)
- IGFALS (insulin like growth factor binding protein acid labile subunit)
- NRROS (negative regulator of reactive oxygen species)
- ACVRL1 (activin A receptor like type 1)
- FGFRL1 (fibroblast growth factor receptor like 1)
- FSTL4 (follistatin like 4)
- IGFBP6 (insulin like growth factor binding protein 6)
- KAZALD1 (Kazal type serine peptidase inhibitor domain 1)
- NTRK3 (neurotrophic receptor tyrosine kinase 3)
- LRP2 (LDL receptor related protein 2)
- SRPX2 (sushi repeat containing protein X-linked 2)
- FGFR1 (fibroblast growth factor receptor 1)
- FURIN (furin, paired basic amino acid cleaving enzyme)
- PCSK6 (proprotein convertase subtilisin/kexin type 6)
- INSR (insulin receptor)
- ITGB4 (integrin subunit beta 4)
- HYAL2 (hyaluronidase 2)
- LRRC32 (leucine rich repeat containing 32)

Identifier: GO:0019838
Parent terms: is a protein binding
Child terms with annotated genes: insulin-like growth factor binding (19); fibroblast growth factor binding (24); interleukin-1 binding (8); interleukin-10 binding (1); interleukin-11 binding (4); interleukin-2 binding (3); interleukin-6 binding (2); interleukin-9 binding (1); hepatocyte growth factor binding (1); vascular endothelial growth factor binding (5); neuregulin binding (5); neurotrophin binding (9); platelet-derived growth factor binding (11); epidermal growth factor binding (4); transforming growth factor beta binding (22)
